Organism: Homo sapiens
Source: ChEA3 tissue library, circulatory
Content: genes co-expressed with the factor in samples of this tissue

Co-expressed genes (300):
SLC15A2, XKR9, YAF2, CATSPERB, ATP5MGL, RP11-551L14.4, CCT6A3P, RPS2P45, SFMBT2, OR7D2, ANKUB1, SUGT1P3, RP11-402K9.1, CSPP1, AC109486.1, IQANK1, B3GALT5, AC107081.1, SULT2A1, GFI1B, PROM2, RSBN1L, RP11-347C12.1, OR7A17, RP11-332O19.2,
AC009060.1, LILRA6, FAM153B, TMEM161B, CATIP, ADAMTS7P4, CCL22, GPR82, CPN2, DDX50P1, NWD1, C2orf81, PROX2, ZNF519, ZIK1P1, ABCC6, PTH2R, IGDCC3, UGT1A1, ACADSB, LA16C-431H6.6, RGS13, ZNF81, DOCK2, MORN3,
TLL2, DCDC1, RP4-533D7.3, QRSL1P3, SACK1F, ANKRD44, SPIB, NECTIN4-AS1, SCIMP, HUNK, C3orf62, FAM110C, AMD1, MS4A7, ZNF585A, C2orf92, RP11-294O2.1, SPN, WHAMMP3, MRPS17P1, ZNF331, C2CD3, PRIMA1, HCAR1, RP11-549L6.2,
RYKP1, PCBD2, TM2D3, PAG1, RNF125, EPC1, MIA2, TRIM52, CTD-2206N4.4, HNRNPA1P68, FAM133B, ACBD7, FCRL3, HMGN2P46, CASP16P, SGK3, MYO1G, DELEC1, MOB3B, CYRIB, GREB1, SLC52A1, RPL23AP17, LRRC55, OR7E94P,
HNRNPA1P3, UNC13C, SPRYD4, CCDC200, ALG11, WIPF1, FAM47E, TRPM6, FNBP4, RP1-217P22.2, WNT9B, ZNF257, GPR141, SNX29P2, TERF1, HLA-L, GCC2, SPDYE1, MYO1F, ENPP7P8, KMT2E, SETD2, ST3GAL6, LAIR1, OAZ3,
PAXBP1, TVP23A, CFAP74, HCK, SCN3B, GNRHR2, LPO, TMPRSS11BNL, RP11-369K16.1, RP5-864K19.6, AC073333.1, RALGAPA1, KRIT1, C4orf36, RPS20P22, POTEH, ZNF681, SIDT1, RP11-98L12.2, AC008914.1, ZFR2, CFAP92, CYP2C9, HINFP, GTF2IP7,
JAKMIP2, SLC38A9, C6orf163, MRPL49P1, ARHGAP15, TYW5, AGBL4, MAP4K1, ZNF675, RP11-153M7.3, ACSM2B, KIF6, SIGLEC15, TSPAN10, PIGH, TMEM236, SPDYE16, RP11-254B13.4, GFAP, RP11-346I3.2, SLC14A2, PRKN, ZNF141, ZNF774, C8orf34,
GTF2H2, ANKRD12, S100A9, RP11-154D3.1, FCAR, RP11-44F14.1, PTPN7, ZDHHC4P1, PPP5D1P, IARS2P1, ENPP6, PRRG4, ZNF554, FBXW12, HAVCR2, LILRB4, GPX2, PPP2R2B, TUT4, NPIPB4, PINLYP, RP1-76C18.1, TRAPPC6B, GSG1, C5AR2,
RP11-569A2.2, ANKAR, TMEM213, RP11-288H12.3, MTO1, RASEF, AL365202.1, CYTH4, XX-CR54.1, CD300A, RP11-33B1.1, SNX31, CRBN, VPS36, TRMT10B, CASQ1, TRIM73, ZNF814, AIPL1, COX7CP1, CENATAC, TCF23, ZNF382, OTUD7A, ADGRE2,
RP11-34E5.4, PCDH15, FPR3, CTC-559E9.6, COX6B2, BRAF, DOCK8, GRAMD4P3, PPTC7, MAPT, AL596220.1, HTR3B, PLBD1, GCSAML, CFL1P1, KIN, STRC, REL, SUCLG2P4, RFX4, KIAA2012, IRF8, RILPL2, SERPINA10, NIBAN3,
SAMD8, ITGAL, ITGAX, MCTP2, CTD-2542C24.2, PCDHA4, SERTAD4BP, SMPD4P1, KCTD18, FRRS1L, ARHGAP30, ZNF100, CCL19, LILRB3, ABHD12B, SLC27A5, SAXO5, CCDC66, OLA1P3, HTN1, TRPM2, CYB5R5, DOK6, NOD2, SLC6A11,
TMEM239, RP11-153I24.5, BCLAF3, CFAP221, HAP1, ZNF552, RP11-77O7.1, AL138479.3, IL21R, CDKL5, SMIM18, TESPA1, NPAP1P3, SYTL1, HAMP, RP11-122C5.2, CTD-2554C21.2, RP11-5N11.1, GYG2P1, YWHAEP7, RP11-417B4.3, KIAA0586, ITGAM, DENND1C, FUT2

Transcription factor: ZFP42 (ZFP42 zinc finger protein)
